ubiquitin protein ligase activity
Aspergillus nidulans FGSC A4, Gene Ontology annotations

Catalysis of the transfer of ubiquitin to a substrate protein via the reaction X-ubiquitin + S = X + S-ubiquitin, where X is either an E2 or E3 enzyme, the X-ubiquitin linkage is a thioester bond, and the S-ubiquitin linkage is an amide bond: an isopeptide bond between the C-terminal glycine of ubiquitin and the epsilon-amino group of lysine residues in the substrate or, in the linear extension of ubiquitin chains, a peptide bond the between the C-terminal glycine and N-terminal methionine of ubiquitin residues.

Identifier: GO:0061630
Synonyms: protein ubiquitination activity; ubiquitin ligase activity
Parent terms: is a ubiquitin-protein transferase activity; is a ubiquitin-like protein ligase activity
Child terms with annotated genes: ubiquitin-ubiquitin ligase activity (2)
Aspect: molecular function
Evidence codes: IBA biological aspect of ancestor; IEA electronic annotation; ISS sequence or structural similarity

Genes annotated directly (7):
- ANIA_00226 (putative ubiquitin conjugating enzyme (UbcC)): contributes to, IEA
- ANIA_00911 (anaphase promoting complex subunit DOC1): contributes to, IBA
- ANIA_08013 (anaphase promoting complex subunit CDC23): contributes to, IEA
- cyp8: enables, IBA; IEA; ISS
- rad5: enables, IEA; ISS
- skpA (SCF ubiquitin ligase subunit skpA): contributes to, IEA
- uvsH: enables, IBA; IEA; ISS

Genes annotated directly: enables, IBA; IEA (23):
- ANIA_00444 (protein hulB)
- ANIA_01746 (protein hulC)
- ANIA_01874 (protein hulD)
- ANIA_02184 (putative RING finger domain protein)
- ANIA_03447 (putative spindle poison sensitivity protein Scp3)
- ANIA_03689 (RING finger protein)
- ANIA_03923 (putative ubiquitin-protein ligase E3 component (UBR1))
- ANIA_03999 (ubiquitin-ubiquitin ligase HUL5)
- ANIA_04637 (PA and RING finger domain protein)
- ANIA_05906 (putative U-box domain protein)
- ANIA_06049 (RING-H2 finger protein)
- ANIA_06136 (E3 ubiquitin-protein ligase SSM4)
- ANIA_06574 (E3 ubiquitin-protein ligase BRE1)
- ANIA_06609 (RBR-type E3 ubiquitin transferase)
- ANIA_09320 (uncharacterized protein)
- ANIA_09437 (ubiquitin-protein ligase RKR1)
- ANIA_10068 (E3 ubiquitin-protein ligase HEL2)
- ANIA_10394 (anaphase promoting complex subunit 11)
- ANIA_10792 (putative RING finger domain protein)
- dscA (ubiquitin-protein ligase dscA)
- hrdA (E3 ubiquitin-protein ligase HRD1)
- hulA
- tom1 (E3 ubiquitin-protein ligase TOM1)

Genes annotated directly: enables, IBA (24):
ANIA_10185, ANIA_10251, ANIA_05934, ANIA_02442, ANIA_04955, ANIA_10760, ANIA_00441, ANIA_08844, ANIA_01995, ANIA_07431, ANIA_01179, ANIA_05185, ANIA_09421, ANIA_02162, ANIA_03039, ANIA_05051, ANIA_02961, ANIA_01909, ANIA_05961, ANIA_07713, ANIA_01143, ANIA_10707, ANIA_06908, ANIA_04072

Genes annotated directly: enables, IEA (14):
- ANIA_00436 (ubiquitin-protein ligase RMD5)
- ANIA_01658 (putative RING finger protein)
- ANIA_02256 (DEAD/DEAH box helicase)
- ANIA_02490 (putative metaphase-anaphase transition protein (Mlo2))
- ANIA_04056 (protein pexB)
- ANIA_04359 (RING finger protein)
- ANIA_04518 (WD repeat protein)
- ANIA_06052 (uncharacterized protein)
- ANIA_06404 (uncharacterized protein)
- ANIA_06646 (uncharacterized protein)
- ANIA_06906 (E3 ubiquitin-protein ligase PRP19)
- ANIA_10556 (ubiquitin-ubiquitin ligase UFD2)
- fyv10
- pex10 (ubiquitin-protein ligase peroxin 10)
